Etidronic acid
Homo sapiens, DSigDB

Evidence: ChEMBL activity

Targets (5):
- CYP1A2 (cytochrome P450 family 1 subfamily A member 2)
- CYP2C19 (cytochrome P450 family 2 subfamily C member 19)
- CYP2C9 (cytochrome P450 family 2 subfamily C member 9)
- CYP2D6 (cytochrome P450 family 2 subfamily D member 6 (gene/pseudogene))
- CYP3A4 (cytochrome P450 family 3 subfamily A member 4)
